larval behavior
Danio rerio, ZFIN single-gene phenotypes, by affected structure or process

Behavior in a larval form of an organism, an immature organism that must undergo metamorphosis to assume adult characteristics.

Identifier: GO:0030537
Synonyms: larval behaviour
Parent terms: is a behavior
Child terms with annotated genes: larval locomotory behavior (93); larval feeding behavior (3)
Aspect: biological process

Genes whose perturbation gives this phenotype (1):
- nr3c1 (nuclear receptor subfamily 3, group C, member 1 (glucocorticoid receptor)): (decreased process quality) WT + MO2-nr3c1 ZDB-PUB-160709-6

Further genes annotated to more specific terms (95):
- ap1b1 (adaptor related protein complex 1 subunit beta 1)
- ap1s1 (adaptor related protein complex 1 subunit sigma 1)
- ap4s1 (adaptor related protein complex 4 subunit sigma 1)
- appb (amyloid beta precursor protein b)
- bch
- buf
- cacna1da (calcium voltage-gated channel subunit alpha1 Da)
- cars1 (cysteinyl-tRNA synthetase 1)
- cct5 (chaperonin containing TCP1, subunit 5 (epsilon))
- cdh23 (cadherin related 23)
- cep192 (centrosomal protein 192)
- cln3 (CLN3 lysosomal/endosomal transmembrane protein, battenin)
- clx
- col6a1 (collagen, type VI, alpha 1)
- csm
- cyfip2 (cytoplasmic FMR1 interacting protein 2)
- dag1 (dystroglycan 1)
- dcc (DCC netrin 1 receptor)
- depdc5 (DEP domain containing 5, GATOR1 subcomplex subunit)
- disp1 (dispatched RND transporter family member 1)
- dmd (dystrophin)
- dnm2a (dynamin 2a)
- dus
- emilin1a (elastin microfibril interfacer 1a)
- extl3 (exostosin like glycosyltransferase 3)
- f11r.1 (F11 receptor, tandem duplicate 1)
- fapz
- fkrp (fukutin related protein)
- fktn (fukutin)
- flii (FLII actin remodeling protein)
- fus (FUS DNA/RNA binding protein)
- gba2 (glucosylceramidase beta 2)
- gli2a (GLI family zinc finger 2a)
- gnrh2 (gonadotropin releasing hormone 2)
- hem
- hsp90aa1.1 (heat shock protein 90 alpha family class A member 1, tandem duplicate 1)
- lama2 (laminin subunit alpha 2)
- lamb2 (laminin subunit beta 2)
- lingo1b (leucine rich repeat and Ig domain containing 1b)
- lmod3 (leiomodin 3 (fetal))
- mah
- musk (muscle, skeletal, receptor tyrosine kinase)
- myo7aa (myosin VIIAa)
- nomo (nodal modulator)
- nos1 (nitric oxide synthase 1 (neuronal))
- otx2b (orthodenticle homeobox 2b)
- pcdh15a (protocadherin-related 15a)
- pdhb (pyruvate dehydrogenase E1 subunit beta)
- pgap3 (post-GPI attachment to proteins phospholipase 3)
- pld1b (phospholipase D1b)
- pol
- prdm14 (PR domain containing 14)
- prdm1a (PR domain containing 1a, with ZNF domain)
- psd2 (pleckstrin and Sec7 domain containing 2)
- rb1 (retinoblastoma 1)
- robo3 (roundabout, axon guidance receptor, homolog 3 (Drosophila))
- ruz
- ryr1b (ryanodine receptor 1b (skeletal))
- scn8aa (sodium channel, voltage gated, type VIII, alpha subunit a)
- setd5 (SET domain containing 5)
- shha (sonic hedgehog signaling molecule a)
- sky
- slp
- slw
- sml
- smyd1b (SET and MYND domain containing 1b)
- snap29 (synaptosome associated protein 29)
- sncb (synuclein, beta)
- sncgb (synuclein, gamma b (breast cancer-specific protein 1))
- sne
- sox32 (SRY-box transcription factor 32)
- sqstm1 (sequestosome 1)
- sum
- tdo
- tectb (tectorin beta)
- thnsl2 (threonine synthase-like 2)
- tmod4 (tropomodulin 4 (muscle))
- tnni2a.4 (troponin I type 2a (skeletal, fast), tandem duplicate 4)
- ttn.1 (titin, tandem duplicate 1)
- ttn.2 (titin, tandem duplicate 2)
- tur
- unc45b (unc-45 myosin chaperone B)
- unm_tb222c
- unm_te252
- unm_tf228
- unm_tg248c
- unm_tj254
- unm_tm271b
- unm_tm276d
- unm_tm90d
- unm_tt254b
- unm_tu238
- unm_tu254
- wwc1 (WW and C2 domain containing 1)
- zwa
